Organism: Homo sapiens
Source: GTRD 20.06
Method: at least one ChIP-seq meta-cluster of the factor in the promoter, -1000 to +100 bp from the transcription start site

Bound genes (2033):
ELK1, SLC35B1, HEXA-AS1, PALB2, ENSG00000273340, WDR83, EBP, AVL9, HYCC1, LSM1, HLA-E, MON1B, ACOT8, HDAC6, RWDD1, ZMAT5, AC231533.1, UNG, ENSG00000257379, CCDC148, MYO9A, ADGRF3, NECAP1, RNA5SP180, EHD4,
ZSCAN2, ZFAND6, DBP, ZNF597, RPS2, LPP, ENSG00000260233, L3MBTL2, LINC01257, TIMM10, GATB, TNFAIP8, ZNF714, ETFBKMT, ENSG00000251298, ABHD17B, RAD54L, AEN, NUP43, GORASP1, HMGXB4, MIR5188, THAP1, AL353708.1, ENSG00000233902,
C10orf143, ALG1, DCLRE1C, ENSG00000247199, ZFP90, MATCAP1, CEP20, PPWD1, PFDN6, TCEA1, FDPS, ANKRD34A, TDP1, GLCCI1, DIAPH1, RPS6KA5, H2AC20, ENSG00000228144, METTL25, NUBPL, MST1, MLEC, SLC25A25, TCOF1, HIST1H3C,
RBM27, ANP32A, FAAP24, HCG27, ARL6IP1, LINC01635, SPSB3, SP3, SNHG10, PRMT1, BCAS3, FANCG, BANF1, ALG5, FAM13A, ENSG00000064489, GSTO2, MTRR, ENSG00000214439, ZHX2, AC093249.2, FRG1, SAE1, DNAJB5-DT, C5orf22,
NGDN, NUP98, CENPI, DACT3-AS1, BRD2, GPR137C, AC020922.4, IGFLR1, RPGRIP1L, ENSG00000271991, R3HDM1, FAN1, HHIP, YIPF4, MIIP, NRDC, HYKK, CENPP, LOC124904795, NSL1, ZKSCAN5, LSM5, TAF3, ENSG00000235084, PAIP2B,
ENSG00000256646, MTMR12, TCP11L1, PC, SMC3, ZNF689, ENSG00000273015, CRAMP1, MRPL46, ZKSCAN4, TFIP11, THUMPD3-AS1, HSPA5, HAGH, HEXA, CDK5RAP2, CCDC47, OSBP, CCDC51, SCAI, CDC14B, GPR19, TTC21A, CHCHD6, ENSG00000120709,
LCMT2, IP6K2, ENSG00000272617, PSMB7, CRTC3-AS1, NFYC, HRH1, ENSG00000182912, TRMT44, WDR3, STARD3NL, SF3B5, TNRC18, XRCC6, PLA2G6, EXOSC1, DAZAP2, ENSG00000237301, RRM2, VAMP8, MYO1E, ZNF584, SDF2L1, DNAJB4, MSH5-SAPCD1,
PPP1R21, PSMB10, NCLN, PEX14, GPATCH3, ZNF322, ZNF654, WDR13, RPP14, KAT7, ELOVL5, H3C11, TOP2B, LACTB, ERCC6L2, EDEM3, TMEM143, DELE1, APOL2, AC004771.4, METTL14, DNAJC28, ENSG00000228437, GET3, TSSK6,
AL160408.2, IFT27, TMEM167B, CEP41, ENSG00000258674, PTPRK, DGKA, HDAC1, PMF1-BGLAP, NDUFA6-DT, VAMP1, PICK1, CDCA3, CETN2, NFYA, TRIM45, CYLD, GOT1, LCA5, UGP2, MRM1, EIF2B3, CTR9, GPR108, SLC52A3,
STX18, FIZ1, ENSG00000266969, LOC105372480, TNPO2, ELMO2, DCTN2, GSTA4, ZRANB3, ALG2, EHBP1, HMGN5, TARS1, CS, SUCLG1, TRAF7, UBFD1, WBP2, TROAP, LINC01843, DUSP16, ZNF343, APTR, DCAF15, GEMIN6,
KIF2C, TMPO, DLGAP5, AP2A1, GAR1, CPOX, SLC25A28, FOXRED1, ALKBH6, TATDN3, HCP5, CHCHD2, EIF2AK3-DT, ENSG00000258633, KMT2E, OAZ3, CYTH2, PNO1, KICS2, DIAPH3, ENSG00000249572, NOP2, ZNF267, TRIM68, ZNF212,
BBX, MED30, ZNF680, FBXL15, CHLSN, RPUSD3, SPAST, ENSG00000196605, STT3B, AC083843.2, MRTFA, ENSG00000268790, KANSL3, PET100, ZNF44, AC022098.4, SPATS2L, MSX2, XPO1, ZNF564, RPS26, ERMARD, CENPL, SIN3A, LOC124901449,
ACTR1B, PITX2, TYSND1, SATB1, HLA-F, UCP2, MNS1, DNAAF10, PTBP1, ZMAT2, SMU1, TMEM94, BTD, MCM6, CALM3, PDXP, DRC10, ERAL1, ETV5, FAM228B, CENPM, LETMD1, RAP2B, MIS18BP1, AMN1,
KBTBD4, ENSG00000280571, RPS9, FDXR, CKAP2, KCNAB2, PPP2R1A, CREBRF, ANAPC5, SRF, LOC100288637, ENSG00000258325, TTC32, MIR22HG, AL139035.1, ARRDC4, UBE2T, ZSWIM3, HMGCS1, KCTD10, SLBP, F11R, KIF2A, MAFTRR, SPRED2,
ZNF774, TBCB, RBBP4, PCBP1-AS1, UBQLN1-AS1, ZNF443, ERI2, HINT2, CFAP418, HSF2, MAPDA, SIVA1, QARS1, GBA1, COX8A, CCNG1, ENO1, MBTD1, ENSG00000261604, BAG6, POLR3F, TGILR, LOC105274304, NDUFA5, BTN3A2,
ZNF678, U2SURP, ZNF449, RN7SKP192, PIK3IP1, PAN2, AL034374.1, ZNF519, CCT2, CCDC30, CSTF3-DT, KIF9, AC142472.1, ENSG00000255507, PSMA1, AKTIP, FLAD1, ENSG00000280129, FAM161A, HTD2, JPT1, LSM14A, GOSR2, SHC1, HFM1,
CRHR1, NCK1-DT, KPNA2, NDUFS8, FAM222B, ZNF8-DT, DROSHA, HAUS2, SOD2, ATP7B, MANF, LPCAT4, CCHCR1, MMUT, ENSG00000213904, LINC01970, LIN54, ACAT2, CARF, LRRC46, PITPNM1, FGD5-AS1, FRMD5, PHF14, NUDT21,
HLA-A, NR1H2, AL008635.1, TTF2, ENSG00000258311, ANKRD11, ZBTB5, ENSG00000197912, ZNF273, RTN4IP1, ZNF133, CENPH, MPND, KBTBD2, ENSG00000235354, TMEM67, TSACC, RHOF, PPME1, EMC1-AS1, EIF2B2, BSCL2, TMEM126A, VPS29, FAM76A,
COPS7B, MPV17L2, RPL18A, IDI1, RBM27-POU4F3, SPTLC2, HLA-C, SNRNP40, ZBTB11, C1QTNF6, ZNF669, TXNL4B, ISY1, DDX46, TMEM87A, PLEKHG2, SLU7, PDZD7, VTRNA1-2, SELENOF, PCLAF, AC025162.2, ZNF837, ENSG00000280734, SLC19A2,
RPS4X, TTLL5, ENSG00000262633, PAK4, RBM14-RBM4, ANAPC7, SMTN, PNP, KMT5C, DZANK1, RALB, ENSG00000229539, CALR3, PPP2R3C, ZRANB2, MSANTD4, NFKBIB, FHIT, SESN2, KIAA1191, AC010271.2, ENSG00000267340, SKIC3, DLGAP4, ARHGAP11B-DT,
ATF7IP2, PPP3CA, AC010319.3, DCP2, SPATA24, RBM48, H2BC14, AFMID, HAX1, FOSB, RBKS, HMGB1, CCT8, ENSG00000257303, SORT1, TK1, TAF13, COP1, BCKDHB, ENSG00000272663, PSMD4, EPM2AIP1, BECN1, PRMT5-DT, UTP6,
MTHFD1, H3C10, NAA60, SPAG5, TPRA1, FICD, ZNF195, PER1, RAB3D, SHKBP1, ENSG00000268400, OSCP1, ENSG00000282996, ENSG00000268744, DOCK7, CAPN10, RSBN1L, AL691403.2, USP1, ZNF672, LINC01089, ZNF431, RAB5B, AC093512.1, KLF5,
MRPS12, COPZ1, FH, NDUFA6, TBC1D10B, LPXN, ENSG00000251535, TEF, ENSG00000255254, ING1, ENSG00000255198, PQBP1, SFSWAP, FMN1, TRAK2, ADPGK-AS1, UBE2C, TMEM38A, FNTB, GIPC2, SF1, PANK3, USP5, TSR2, NIPAL3,
TRIP10, ADCK5, PREPL, PDXP-DT, ENSG00000227671, MEF2C, GGCT, TIMM17B, ECT2, ZFYVE16, H3-3B, ABCA7, ACTG1P25, MDH1, ENSG00000256128, CDC45, OS9, AL035701.1, BMAL1, HUWE1, TRAM1L1, SLC25A19, CCDC12, DCAKD, FTO,
RPL34-DT, FBXO5, AP001267.1, RPL41, ENSG00000216331, TTC23, H2BC4, CAT, TNFSF4, ENSG00000282988, ZNF799, DDX39A, BAG4, RTRAF, LTB4R2, NUBP2, MIRLET7IHG, G3BP1, NDUFA13, C14orf93, MIB2, ARPP19, CDCA8, H2AC15, MLST8,
ENSG00000236021, TRAFD1, TMEM184C, SFT2D1, IARS1, SETD5, RASAL2, GINS1, QTRT1, METTL3, ENSG00000258790, IQCC, CACNB2, LOC107985532, PARP3, H2AC7, GATAD2B, FAM117A, FAM149B1, RNFT2, SH3RF2, RGS9BP, E2F8, AC016773.1, SET,
INTS4, ENSG00000261886, NKTR, ZDHHC16, PLPBP, TEPSIN, CENPN, STIP1, DCTN6-DT, NME1, HSD17B12, THAP5, HSPA9, RECQL, DIMT1, OARD1, WDR89, ENSG00000259316, CREB3L3, GSK3B-DT, HSPA2-AS1, ALG8, PANK2, EIF3K, DORIP1,
ZNF687-AS1, UQCC1, KCTD21-AS1, PCDHGC3, CEP68, NR2C2, MFN1, RBL2, ENSG00000272556, TCF12, ACAA2, ARMC1, IFRD1, C19orf44, ZSCAN5A-AS1, DPH2, DCTN4, LIN7C, ALDH4A1, GPHN, UBE2F-SCLY, TOP2A, UTP18, ZNF576, ZWINT,
UTP20, YWHAQ, TARBP2, RITA1, CFAP43, PSME3, MYH10, WDPCP, KANTR, PRDM10-DT, SCAF11, ACAA1, TLE3, SLC25A35, CACTIN, ECSIT, STAT6, PI3, ALKBH7, ENSG00000255139, SNRPA1, PWWP2A, TYW1, ENSG00000231547, AASS,
CBX5, MRPL48, CSE1L, COPS3, ENSG00000273654, AP4B1, RAB8B, ENPP4, MRPS23, AC015795.1, ENSG00000214796, CDK16, AC137630.3, MVD, MIR638, IMPDH2, POGLUT2, PAF1, FUZ, PRORP, DNM2, NAPEPLD, PCBP2, LOC101927572, PLK3,
HBP1, Y_RNA, SON, ENSG00000231154, NFE2L1, ENSG00000228274, CYCS, WDR83OS, TOMM22, LIPE, PIF1, RNF34, LINC01572, ZNF101, ZNF8, AASDHPPT, YJU2, WDR59, PAK1, PSD, KDM4A, MAP3K12, GYS1, SQSTM1, SNRPB2,
VTA1, RBSN, AMBRA1, CSTF3, RFX5, ECI1, ENSG00000249494, EIF4A1, CTNNA1, DDX49, RFWD3, PRPF8, DNAJB5, APRT, CENPX, ENSG00000253552, PUS10, BROX, CEP89, SLC39A3, FBXO38, ENSG00000234494, DNAAF3, CYB5B, PMF1,
HEXIM1, ZNF302, STAG3L5P, HOXB3, HMGCR, MYO15B, AC027277.2, ITGB8, ARSK, AC011498.1, CCDC159, PGP, ALDOA, ZSCAN5A, NABP2, RAB29, LZTFL1, ENSG00000281348, EFCAB6, AP3M2, MMAB, TLE6, LOC100422399, KMT5A, UQCRFS1,
UBB, SERTAD1, WDR6, KDM8, HNRNPK, ENSG00000269307, BRPF3, ENSG00000260475, ENSG00000263884, PLCXD2, PCAT7, ZNF92, RBM26, EIF2AK3, SARS2, HNRNPA1, ZSWIM8, STK40, EXOC4, CHCHD3, NEDD4, GHDC, HMGB2, METTL2B, YIPF3,
PPP6R3, CYP2R1, RAD9B, RASAL2-AS1, LRRC28, SYVN1, BAIAP3, FAM204A, ESR2, TMBIM4, LTN1, H2AC12, RPL13A, PIN4, PCBP1, ANKRD27, MXD1, NUDT2, METTL13, ENSG00000261471, GOT1-DT, AC008897.2, MRPL18, APOA2, ZNF785,
WRAP53, NEMP1, MTR, NEK2, SGO2, IFT172, NSDHL, ZFHX3-AS1, ABCB8, NUP88, CENPF, TBC1D5, ODR4, HS3ST3B1, BRIP1, MAP3K9-DT, HACL1, CNEP1R1, ZSWIM4, SWSAP1, BLOC1S3, SCP2, FASTKD3, CHEK2, H2BC21,
AREL1, AC023509.3, PDCL, EXOSC8, XRCC3, TMED10, EIF1AD, STX18-AS1, BICD1-AS1, RAD51AP1, RSPH4A, PIKFYVE, ENSG00000223745, CDK19, SLC39A9, RNF181, ORC2, LENG1, NUP155, KIF14, STXBP5-AS1, ARHGAP26, KDM4B, DCAF7, SPC24,
RPL22L1, SNUPN, MDFI, OIP5-AS1, DUSP19, PPP2R5D, MICAL3, PSMB3, POC1B-GALNT4, PSME2P3, NACA, SRPRA, RPA2, DOLPP1, NCAPD3, PACSIN2, PTCD1, NDUFS3, ZNF524, TSPAN31, RPS25, CDC50A, MGAT2, PPP1R37, ENSG00000223734,
TMEM160, MRPL32, LRRC40, SPAG7, DDX50, DCLRE1B, RNF6, POLR3A, VAMP4, GSPT1, ILF2, RCCD1, WDR46, MIR3181, GIPC1, OGDH, FAM120AOS, SLC12A6, C9orf85, EMC9, CEP44, TAOK3, RAB11B-AS1, TSLIG2, DYNC2I2,
H2AZ2, MRE11, BUB3, PSMA3-AS1, CSNK1G3, IL17RD, RPS10-NUDT3, WDR36, CLIC1, PRPF31, DAPK3, HNRNPC, KLHL18, GGCX, ENSG00000203804, AC006238.1, COQ8A, GPAA1, IDH1, EFCAB6-DT, HNRNPR, AC016831.1, VPS26B, ERAP1, NCK1,
ENSG00000256206, SEL1L, KAT6B, ATF7, NUDT16-DT, EFCAB11, NOLC1, PRPF19, DACT3, AC009093.4, PXN-AS1, STIL, SRSF11, SFPQ, TMEM53, ZNF277, GOLGB1, LMAN2, MYH9, SLC25A42, MCCC1, HSPB6, ENSG00000260342, RBBP5, MZT1,
STX3, ENSG00000228393, MAP3K9, RAD52, CD2BP2, DMAP1, ST7L, TRIM35, RPS19BP1, PCYOX1L, LMCD1, RAB11B, WDR81, LOC105370532, MAP4K1, OXSR1, TP53BP1, UBR4, MBD4, SEPTIN7P2, SPRING1, FBXL20, SENP1, ENSG00000257155, PTPN4,
SSR3, NHP2, CCT7, CREB3L4, ARHGEF9, ULK4, ENSG00000227110, ATF7-NPFF, ENSG00000274150, POP5, COQ10B, ARID2, ANKS3, CREB3L2, NRAV, NFX1, MIR301B, PNPLA8, WBP1, RNF167, ACTL6A, PRADC1, TMEM259, RAB7A, AC034102.3,
SUPT4H1, SLC28A2-AS1, CAPZA1, ASPM, HDGFL2, IFTAP, COG8, SRGAP2, RPN2, ENSG00000261884, BTN2A1, ZNF8-ERVK3-1, SWT1, ENSG00000267282, PSME3IP1, POLR3GL, TMEM60, NAGPA, UBE3B, RAB2B, BLM, DDX18, FKBPL, ERC1, MRPL37,
LOC124903031, KALRN, INO80, PSAT1, CLDN4, TNPO3, XAB2, ZNHIT6, HLA-F-AS1, NOL6, SAAL1, NRXN3, VPS4B, BPNT2, COQ7, DARS2, MPDU1-AS1, OGA, RARS2, INCENP, RNF13, ZNF138, BORCS8, U2SURP-AS1, PKP4,
AC013565.3, SNORD45B, RAB4B, TTC16, ZNF213-AS1, RUVBL1, FBXO16, AIRIM, CATIP-AS1, RHCE, TLE4, TESK2, IL23A, CETN3, RPL24, LRRC51, MED29, AHRR, G3BP2, FRG1-DT, RNF5, PHB1, ARHGAP19-SLIT1, TUBB, RNF123,
YPEL5, CYP4F12, NEU1, H2AX, DHRS7B, CCNG2, COX6B1, YIF1A, ARMCX5-GPRASP2, DHODH, MIR4479, GTF3C5, ENTR1, GCA, ZNF574, C2orf42, CCDC77, MIR3143, ORC3, CALU, KHSRP, MRPL9, PLEKHH1, KPNB1, ENSG00000237436,
AC074032.1, ZFP91, NDUFAF8, MTFR2, SLC11A2, PSMD3, C2orf92, PBXIP1, PEX1, H2AC14, WASF2, RNF26, ENSG00000248092, CEP192, VCP, BTN2A3P, CDC23, AC069185.1, NEK10, ENSG00000256407, DESI1, KIF1B, SCAMP2, ZFYVE21, SLC39A1,
FOXM1, ENSG00000264920, LARP7, RGS20, ENSG00000235790, RPL34, VPS35, SHB, NFE2L1-DT, RPLP1, TOX4, IQCN, ENSA, USP36, H2BC7, NFATC2IP, MAGT1, ERI3, TPX2, CCT3, CDC25C, ARHGAP19, SYPL1, MVK, FKBP3,
ATG3, P4HA2-AS1, BABAM1, RAD54B, DNAAF8, KIFAP3, SPC25, ECD, MORF4L2, MED28, MTFR1, MTF1, AGL, CCT5, MTMR4, SYNGR4, MRPS15, CARS2, TYW1B, ZNF397, AKAP11, LGR5, TSLIG1, NMT1, C2CD3,
TMEM256, ENSG00000227543, ARL16, PRR14, ENSG00000133961, CANX, BLOC1S1, INPP5B, IPO11, PAFAH2, GNA12, FERRY3, GLTC1, P4HB, EIF3F, MVB12A, NLGN2, PISD, RBM42, SELENOI, C1orf226, SLC25A36, CD101-AS1, WARS2, SNX12,
POLR2H, ORMDL2, MCM7, GLRX5, TIMM50, MRPS11, WDR77, METTL14-DT, TIMM17A, DDX41, ZNF695, NEK2-DT, AC002310.2, LOC124900275, MAP3K7CL, KIF23, WAS, AC005759.1, ENSG00000269038, ZBTB11-AS1, TCF3, RAB11A, ENSG00000176700, ZNF830, ENSG00000260729,
AARS1, ATG9A, NONO, TMEM218, WDR45, ENSG00000258474, KPNB1-DT, ENSG00000250061, ENSG00000257800, CDK1, PSMC2, AC016405.2, ZBTB35, PSMA2, NCOA2, ELAC2, HIGD1A, PDP2, MPP2, ZNF563, ADAMTSL5, MIR4450, SP2, STRADB, H2BC26,
UVRAG, RBM15, ENSG00000196826, ACYP1, BTN2A2, DNAI3, AOPEP, ARAF, RSPRY1, FHDC1, WWOX, AL161756.1, ORC6, ENSG00000229582, TRMT1L, ZNF75D, TMUB2, ENSG00000274259, WARS2-AS1, AL356441.1, OXNAD1, ENSG00000267002, TMEM161A, IMMP1L, PRC1,
ISG20L2, BEST3, H2AC13, TCP1, DPH1, KIFC1, PMPCA, CKS1B, QTRT2, FAM229B, ATP5MG, GPRC5C, MRPS30, SIRT2, RPL22, SNRPF, RPS15A, MUL1, HEXIM2, NPAT, SUCO, TMPOP2, ZNF143-AS1, TFIP11-DT, USP30,
AIMP1, JUP, CCDC66, ANKHD1-DT, AK2, H2BC3, ZNF555, DDOST, ENSG00000251439, CPEB4, H2BC13, NRL, TARS2, ENSG00000246982, AL034428.1, RAP2A, SNAPC3, CCDC191, TNRC6B, BZW2, H3P33, SNORA78, EIF5A, METTL15, TSC1,
ERH, MICA, PDE4D, HSPA5-DT, PRDM10, CTSD, ZNF141, YARS1, WDR75, PROSER3, WIPF2, ABHD2, XPO6, GBF1, CIDEB, PLA2G4E-AS1, ARL13B, FADS2, RLN2, CKS2, BTF3L4, C12orf60, CEP164, EVI5L, RBM14,
RNU6-92P, FRYL, TOMM7, GALNT9, ZNF718, CKAP5, ENSG00000257052, ZNF57, UBAP1, C12orf75, EDC3, CDR2, PEF1, RFX1, DPH3, EXOC2, TMEM205, AC068205.2, ZNF263, DERL3, MIR3913-1, SNORD13, ERCC6L2-AS1, HADH, CENPQ,
ACBD4, AL118558.3, CTNS, RRP9, RBM15-AS1, VASH2, STX5-DT, ZNF691, AD000671.3, VPS26C, MACO1, STAP2, NNT, ANKHD1, RUMY1, ENSG00000226580, H2BC18, GOLPH3L, ENSG00000256566, ITGA7, PRMT5, H2BC11, SNORD42B, GLO1, IFI6,
PPP2R5A, ADPGK, ZNF143, MSMO1, MROH8, CDC25A, UBE2S, TCERG1, COPE, CHAF1A, GOLT1B, POU2AF1, CDKN1B, HNRNPAB, NF2, NID2, FBXO45, ARMH1, RBM3, DNAJB9, AARS2, ENSG00000234816, SPA17, MAT2B, DOCK4,
ATM, YIPF5, SEC23B, SAMM50, MAPK14, COX16, PGD, RPL7L1, ARMH4, ZNF526, CDC20, SPRY4, KANSL2, PIP4P1, PDK2, HSCB, OTUD5, C4orf33, RNF8, CTNND1, UBP1, UTP11, ENSG00000151327, ENSG00000166272, LIN52,
ACTN1-DT, RNU6-2, REXO5, POLR2I, TRAPPC6A, HEMK1, NKIRAS2, UBE2F, ZCCHC17, MLH1, CENPK, LINC-PINT, ENSG00000262481, BDNF-AS, PEX16, PMEL, SAXO6, ENSG00000116957, RPL23A, DMXL1, H2AZ2-DT, AC103724.3, IK, MTUS1, ZNF823,
DDX42, MCCC2, GLRX, AL021878.2, DHX38, FEN1, ERBB2, WDR37, ATPSCKMT, H2AJ, MEX3C, INF2, HACL2, NBR1, RELL1, AC027307.1, IMP4, DYNLT2, C2CD5, ZRANB2-DT, TPGS1, CCDC28A, ENSG00000253618, KIFBP, FYN,
PHTF2, RPL5, SYMPK, RLF, KLHDC10, GUSB, HNRNPUL1, CEP350, ISOC2, PHPT1, RGS16, CCNB2, ENSG00000275198, WDCP, MSTO1, ENSG00000245552, PPFIBP1, TPI1P2, ENSG00000224505, GLA, SEMA4F, CGGBP1, CHRNB1, ZNF688, NIP7,
TYW5, ZNF441, MRPS30-DT, ALG11, RN7SK, ARHGAP1, CYB5A, BPGM, BORA, LRRC45, TOM1L2, PPP5D1P, CSE1L-DT, ABT1, STPG1, MTHFD2, ENSG00000283495, AC073655.1, CCNB1, WBP11, SNRPD1, TPR, LOC105372430, ENSG00000267001, KCTD16,
SEC22C, AC005280.1, ZNRD2, MRPL16, SLC2A8, UPP1, CETN3-AS1, SF3B6, TMA7, RNF40, BCAT1, ADAP1, TCTN3, DDX27, S100PBP, POLR1B, ENSG00000257830, CCDC59, GCSH, TFDP2, TDRKH, ACTN1, PANK1, EXTL2, AL138966.2,
GDAP2, TMEM167B-DT, GCDH, FAM174B, ENSG00000139323, ZBTB22, USF3, SAMD13, RBM10, ACOX3, PFDN1, CDC42EP4, ZNHIT3, RNU2-17P, TFPT, ENSG00000259053, DRC3, TOMM40, TIMM44, RPLP0, ENKUR, ISY1-RAB43, ZNF627, FUBP1, SESN3,
PLA2G15, COX14, MPHOSPH9, KCNIP2-AS1, RAB3A, SFXN5, GTPBP3, MTRFR, PDAP1, ENSG00000256591, TRAF2, TMEM70, STARD4, COX18, COQ7-DT, CKAP2-DT, CCDC192, PTMA, PEX13, CNOT3, PTRH1, ENSG00000272994, ZSCAN20, RGP1, QRSL1,
ANKMY2, CDR2-DT, SEC61B, ZNF48, DCTN5, HS2ST1, DTX4, ZNF691-DT, PGAP2, STAT2, SRSF6, AURKB, PRDM4, HAPSTR1, ZSWIM1, RAD51B, MRPL33, RBM26-AS1, CHD6, AC008572.1, AIDA, ZMYND8, MKS1, DNAH6, NOL8,
ATP5PB, AC135178.4, XPNPEP1, NFKBIZ, HOMEZ, ZC2HC1C, LOC100652758, SLC26A2, AC005342.1, ZDHHC9, IRGQ, AADACP1, TMEM39A, H2AC6, GARNL3, SRP9, ERCC6, LIMA1, ENSG00000279865, ENSG00000255513, KANK3, MED24, RFXANK, ESCO2, SEC61G,
ENSG00000261242, ENSG00000268858, SNAI3-AS1, TWNK, ETFA, VMA22, FKBP14, IMP3, MDC1, PTK2B, TMA16, FAM111B, ACKR2, MIR4482, MKNK1, LMBR1L, PPP1R3F, RIF1, NDUFA2, CPSF4, ZNF726, SMG8, SETDB2, ENSG00000263370, C1orf174,
ZBTB9, WDR44, REXO4, ENSG00000268870, RPS18, PUM3, MED21, CCT6B, ENSG00000257725, ENSG00000250299, SHPK, SDAD1, ENSG00000248101, KBTBD3, PJA2, ANKHD1-EIF4EBP3, ZNF408, ENSG00000233396, FAM81A, MRPL43, CCDC146, UBE4A, CYB5R5, TYK2, PYM1,
TUBB4B, CMC2, TTC33, ERCC2, HCG25, PRMT2IP, TPCN1, C19orf12, RPAIN, VPS52, ASB16-AS1, MIR548AW, TRIM26, MCM5, ARID4A, ENSG00000264772, CDC20-DT, FUT8, IKZF4, TDRKH-AS1, PDE6D, NAP1L4, KBTBD8, GATAD2A, ACTMAP,
MYL11, TCF19, TTI2, PABPN1, LRP6, RUVBL2, FCF1, ELOC, CIC, AC087388.1, ENSG00000280671, TIPIN, INTS3, DGLUCY, DYM, CAND1, PPP1R12B, ANKZF1, PFKM, HNRNPH2, CA5BP1, ENSG00000256943, AKR1D1, PPP4R3A, TRIP11,
ANKRD49, LINC00513, UBAP2L, ZNF687, GTF2B, SLC12A9, RMND5A, RAB39A, AC126696.1, ESS2, H2AC11, MRPL22, ELP4, CAMTA1, TICRR, DYNLL1, CNOT1, DCTN6, UBC, PSMA3, SP110, CCDC61, POC5, ATP5MC1, CAPS2,
ITFG2, CCDC28A-AS1, LAMTOR4, DUSP7, DIAPH1-AS1, SC5D, MYH9-DT, MED28-DT, HGS, IFT122, RNA5SP18, PNPO, MTAP, MIEF2, PLEKHG3, AC105137.2, ZNF426, MORN4, BUB1, AC132872.1, SARNP, EIF5, RMI1, H3C1, ANP32E,
STAT3, MOSPD3, GANC, MTOR, AL080276.2, RPL36AL, ZNF281, TPD52L2, ZNF77, UBE2I, CAB39L, NUMA1, SLC23A1, SMIM7, ENSG00000262304, AGPAT1, HSPA2, BIVM, QRICH1, DMRT2, SPRYD3, EXOSC2, NDUFB11, GFI1B, LAS1L,
SEC1P, TTBK2, ENSG00000268889, TRAPPC4, CNNM2, AC024575.1, TXNDC12, ALDH6A1, NUDT16, DLAT, TMEM97, MSL3, WDR53, GSK3B, AKAP8L, MAIP1, SCLT1, WHAMM, RING1, ENSG00000255073, NAIF1, ENSG00000260219, PPP2R5E, TXNDC16, ENSG00000272752,
TRAIP, H2BC12, CENPA, NPHP4, EIF3E, GART, PRR13, PSMA5, SMARCC1, EPOR, CFAP119, IVD, AC093503.1, TBCK, AKR1E2, AC092171.4, DBT, LYRM7, DDX19B, ENSG00000256100, AP001412.1, AP4M1, ENSG00000215158, ZNF426-DT, SLC25A11,
DEDD2, TMBIM6, FDFT1, PLEKHA8, TXNIP, BUD31, SLC4A1AP, ZGRF1, DCP1B, PLK4, UFD1, BRCA1, ENSG00000269590, AF129075.2, FAM111A-DT, MRPS22, SUDS3, CLK3, BTBD10, SNRPF-DT, LIN37, MIR4999, MRPL4, ANAPC15, ZNF442,
SNRPA, TMEM134, FXR2, H2AC25, GRK6, SACK1D, RNU5E-1, TMOD3, LINC01140, RPS10, PCF11, HINFP, THOC1, TFCP2, ANKRD54, OGFOD1, EXOSC7, SRRM5, RAB8A, HOXB-AS3, SCYL3, MSH5, TMEM258, ENSG00000279753, LRP4-AS1,
SFXN3, H2BC15, ARMCX5, SLC30A9, DMAC2, GAR1-DT, SUPT7L, LRRC57

Factor: BARX2 (BARX homeobox 2)
